# receptor antagonist activity

Organism: Macaca mulatta
Source: Gene Ontology annotations
Aspect: molecular function
Evidence codes: IBA biological aspect of ancestor; IEA electronic annotation; ISS sequence or structural similarity

The activity of a gene product that interacts with a receptor to decrease the ability of the receptor agonist to bind and activate the receptor.

Genes annotated directly (6):
- AGRP (agouti related neuropeptide): enables, IEA
- ASIP (agouti signaling protein): enables, IEA; ISS
- DKK1 (dickkopf WNT signaling pathway inhibitor 1): enables, IBA; IEA
- LRPAP1 (LDL receptor related protein associated protein 1): enables, IEA; IBA
- WFIKKN1 (WAP, follistatin/kazal, immunoglobulin, kunitz and netrin domain containing 1): enables, IBA; IEA
- WFIKKN2 (WAP, follistatin/kazal, immunoglobulin, kunitz and netrin domain containing 2): enables, IBA; IEA

Genes annotated directly: enables, IBA (4):
- DKK2 (dickkopf WNT signaling pathway inhibitor 2)
- DKK3 (dickkopf WNT signaling pathway inhibitor 3)
- DKK4 (dickkopf WNT signaling pathway inhibitor 4)
- DKKL1 (dickkopf like acrosomal protein 1)

Further genes annotated to more specific terms (4):
CCL5 FST IGSF1 IL1RN

Identifier: GO:0048019
Parent terms: is a signaling receptor inhibitor activity
Child terms with annotated genes: interleukin-1 receptor antagonist activity (1); activin receptor antagonist activity (2); chemokine receptor antagonist activity (1)
